Organism: Homo sapiens
Source: Harmonizome dataset TargetScan Predicted Nonconserved microRNA Targets
Set type: microRNA
Association: target gene-microRNA associations predicted using nonconserved miRNA seed sequences
Measurement: association by computational motif search

Genes (107):
DMTF1, S1PR1, PLPP2, C14orf119, FAM149A, SRP19, NWD1, BCL11B, ISL2, NBPF1, NBPF9, TTLL11, SLITRK5, DPF3, BTK, INS, ABCF1, IRX5, G0S2, ARRDC2, MYH13, SERINC5, HNMT, NBPF15, SEC61A2,
FRMPD4, MATK, RRBP1, MANBA, UNG, LINC02915, ST8SIA5, ACHE, E2F2, CD34, DCLK1, PARD3B, MAMLD1, PCMTD2, MCM3, SLC25A14, VAPB, LRRFIP1, SLC26A11, KCTD12, RP9, NETO1, ZSWIM7, FRAS1, CORO2B,
TIPE1, NECTIN4, ZNF648, ITGAX, NYAP1, RPS6KA2, STAG3, KCTD15, CDH23, MAPRE2, BSDC1, STAU1, COG4, RANBP3, DAND5, ASB6, PCF11, C8G, SNX29, SOBP, NWD2, TNXB, ANKRD11, MTCL1, RNF24,
RALGPS1, B4GALNT4, HOXB8, CELSR1, TLCD4, PLEKHG5, CLN5, ABCD1, MEIS2, MAML3, KLHDC7B, B3GAT1, ZNF766, TMEM158, MCTP2, FLT4, HMGXB3, LYNX1, SLC25A24, ITPK1, ELAVL2, AP1B1, TCAIM, OLFML2A, CDH12,
KLHL25, CCZ1B, IFT54, TAB1, RTCB, KLF11, CCZ1

Gene set: hsa-miR-3615
Link: http://www.targetscan.org/cgi-bin/targetscan/vert_70/targetscan.cgi?mirg=hsa-miR-3615
